Compound: Tricyclic benzimidazole derivative 1
Species: Homo sapiens
Database: DGIdb

Targets (5):
- CDK7 (cyclin dependent kinase 7): TTD
- CDK5 (cyclin dependent kinase 5): TTD
- CDK1 (cyclin dependent kinase 1): TTD
- CDK8 (cyclin dependent kinase 8): TTD
- CDK9 (cyclin dependent kinase 9): TTD
